Organism: Xenopus tropicalis
Source: Gene Ontology annotations
Aspect: molecular function
Evidence codes: ISS sequence or structural similarity

Genes annotated directly (1):
- fbxo5 (F-box protein 5): enables, ISS

GO term: ubiquitin ligase inhibitor activity
Binds to and stops, prevents or reduces the activity of a ubiquitin ligase.
Identifier: GO:1990948
Parent terms: is a ubiquitin-protein transferase inhibitor activity
